# endoplasmic reticulum quality control compartment (GO:0044322)

Organism: Homo sapiens
Source: miEAA, GO Annotations indirect mature

microRNAs (218):
hsa-let-7a-5p, hsa-let-7b-5p, hsa-let-7c-5p, hsa-let-7d-5p, hsa-let-7e-5p, hsa-let-7f-5p, hsa-let-7g-5p, hsa-let-7i-5p, hsa-miR-1-3p, hsa-miR-100-5p, hsa-miR-10a-3p, hsa-miR-10b-3p, hsa-miR-1197, hsa-miR-1234-3p, hsa-miR-1252-3p, hsa-miR-125b-5p, hsa-miR-1276, hsa-miR-128-3p, hsa-miR-1292-5p, hsa-miR-1294, hsa-miR-1297, hsa-miR-1301-3p, hsa-miR-1304-3p, hsa-miR-1307-5p, hsa-miR-130b-5p,
hsa-miR-1324, hsa-miR-133a-3p, hsa-miR-1343-5p, hsa-miR-137-3p, hsa-miR-142-3p, hsa-miR-1468-3p, hsa-miR-146a-5p, hsa-miR-146b-5p, hsa-miR-155-5p, hsa-miR-15a-5p, hsa-miR-15b-5p, hsa-miR-16-5p, hsa-miR-181b-2-3p, hsa-miR-181b-3p, hsa-miR-1910-3p, hsa-miR-195-5p, hsa-miR-196a-5p, hsa-miR-19a-5p, hsa-miR-19b-1-5p, hsa-miR-19b-2-5p, hsa-miR-202-3p, hsa-miR-204-5p, hsa-miR-2052, hsa-miR-2054, hsa-miR-2110,
hsa-miR-216a-3p, hsa-miR-218-5p, hsa-miR-2467-3p, hsa-miR-25-3p, hsa-miR-2682-3p, hsa-miR-26a-5p, hsa-miR-26b-5p, hsa-miR-299-5p, hsa-miR-29a-3p, hsa-miR-29b-3p, hsa-miR-29c-3p, hsa-miR-302a-5p, hsa-miR-3120-5p, hsa-miR-3124-3p, hsa-miR-3133, hsa-miR-3150a-3p, hsa-miR-3160-3p, hsa-miR-3175, hsa-miR-3195, hsa-miR-3197, hsa-miR-32-5p, hsa-miR-324-5p, hsa-miR-335-5p, hsa-miR-33a-5p, hsa-miR-346,
hsa-miR-34a-5p, hsa-miR-34c-5p, hsa-miR-3529-5p, hsa-miR-3613-3p, hsa-miR-363-3p, hsa-miR-3646, hsa-miR-3652, hsa-miR-3668, hsa-miR-367-3p, hsa-miR-3681-3p, hsa-miR-3688-5p, hsa-miR-3692-3p, hsa-miR-371b-3p, hsa-miR-371b-5p, hsa-miR-373-5p, hsa-miR-379-5p, hsa-miR-3922-5p, hsa-miR-3927-3p, hsa-miR-412-3p, hsa-miR-424-3p, hsa-miR-424-5p, hsa-miR-4251, hsa-miR-4261, hsa-miR-4274, hsa-miR-4282,
hsa-miR-4288, hsa-miR-4316, hsa-miR-4330, hsa-miR-4420, hsa-miR-4430, hsa-miR-4436b-5p, hsa-miR-4438, hsa-miR-4446-3p, hsa-miR-4458, hsa-miR-4465, hsa-miR-4468, hsa-miR-4471, hsa-miR-4474-3p, hsa-miR-449a, hsa-miR-449b-3p, hsa-miR-449b-5p, hsa-miR-4500, hsa-miR-450a-2-3p, hsa-miR-4514, hsa-miR-451b, hsa-miR-4640-3p, hsa-miR-4645-5p, hsa-miR-4649-3p, hsa-miR-4660, hsa-miR-4665-3p,
hsa-miR-4673, hsa-miR-4675, hsa-miR-4677-3p, hsa-miR-4692, hsa-miR-4695-5p, hsa-miR-4699-3p, hsa-miR-4721, hsa-miR-4732-5p, hsa-miR-4733-3p, hsa-miR-4741, hsa-miR-4793-3p, hsa-miR-4799-5p, hsa-miR-491-3p, hsa-miR-497-5p, hsa-miR-5047, hsa-miR-505-3p, hsa-miR-5093, hsa-miR-518a-5p, hsa-miR-5192, hsa-miR-520f-5p, hsa-miR-527, hsa-miR-532-5p, hsa-miR-539-5p, hsa-miR-543, hsa-miR-548ad-3p,
hsa-miR-548aj-5p, hsa-miR-548au-3p, hsa-miR-548av-5p, hsa-miR-548aw, hsa-miR-548c-3p, hsa-miR-548f-5p, hsa-miR-548g-5p, hsa-miR-548k, hsa-miR-548x-5p, hsa-miR-549a-3p, hsa-miR-5586-3p, hsa-miR-5692a, hsa-miR-5695, hsa-miR-5697, hsa-miR-581, hsa-miR-615-3p, hsa-miR-616-5p, hsa-miR-632, hsa-miR-6502-3p, hsa-miR-6509-3p, hsa-miR-6511a-5p, hsa-miR-6715a-3p, hsa-miR-6727-5p, hsa-miR-6731-5p, hsa-miR-6754-3p,
hsa-miR-6757-3p, hsa-miR-6763-5p, hsa-miR-6765-5p, hsa-miR-6769a-3p, hsa-miR-6781-3p, hsa-miR-6782-3p, hsa-miR-6792-5p, hsa-miR-6798-3p, hsa-miR-6807-5p, hsa-miR-6810-5p, hsa-miR-6815-3p, hsa-miR-6819-3p, hsa-miR-6825-5p, hsa-miR-6828-3p, hsa-miR-6831-5p, hsa-miR-6832-5p, hsa-miR-6838-5p, hsa-miR-6847-5p, hsa-miR-6849-3p, hsa-miR-6857-5p, hsa-miR-6877-3p, hsa-miR-6885-3p, hsa-miR-7107-5p, hsa-miR-7108-5p, hsa-miR-7151-3p,
hsa-miR-7153-5p, hsa-miR-7160-5p, hsa-miR-7162-3p, hsa-miR-767-3p, hsa-miR-7974, hsa-miR-8054, hsa-miR-8059, hsa-miR-8085, hsa-miR-888-5p, hsa-miR-891a-3p, hsa-miR-892b, hsa-miR-9-5p, hsa-miR-92a-1-5p, hsa-miR-92a-3p, hsa-miR-92b-3p, hsa-miR-939-5p, hsa-miR-96-5p, hsa-miR-98-5p
